Organism: Danio rerio
Source: FishEnrichr library GO Biological Process GeneRIF Predicted zscore
Set type: genes predicted for the term from their co-expression with genes already linked to it

Genes (76):
- aicda (activation induced cytidine deaminase)
- apela (apelin receptor early endogenous ligand)
- asb11 (ankyrin repeat and SOCS box containing 11)
- atp2b1a (ATPase plasma membrane Ca2+ transporting 1a)
- bmp2b (bone morphogenetic protein 2b)
- bmp7a (bone morphogenetic protein 7a)
- ccm2 (CCM2 scaffold protein)
- ccnd1 (cyclin D1)
- ccne1 (cyclin E1)
- cdc25b (cell division cycle 25B)
- cdk9 (cyclin dependent kinase 9)
- cdkn1bb (cyclin dependent kinase inhibitor 1Bb)
- cdt1 (chromatin licensing and DNA replication factor 1)
- chd7 (chromodomain helicase DNA binding protein 7)
- ctnnb1 (catenin beta 1)
- cxcr4a (C-X-C motif chemokine receptor 4a)
- ddx39ab (DExD-box helicase 39Ab)
- dkc1 (dyskerin pseudouridine synthase 1)
- dvl2 (dishevelled segment polarity protein 2)
- eif4ebp3l (eukaryotic translation initiation factor 4E binding protein 3, like)
- elavl1a (ELAV like RNA binding protein 1a)
- etv4 (ETS variant transcription factor 4)
- ezh2 (enhancer of zeste 2 polycomb repressive complex 2 subunit)
- foxh1 (forkhead box H1)
- gdf3 (growth differentiation factor 3)
- gdf9 (growth differentiation factor 9)
- has2 (hyaluronan synthase 2)
- hcfc1a (host cell factor C1a)
- hdac1 (histone deacetylase 1)
- her5 (hairy-related 5)
- her7 (hairy and enhancer of split related-7)
- hsp70.3 (heat shock cognate 70-kd protein, tandem duplicate 3)
- hsp90aa1.2 (heat shock protein 90 alpha family class A member 1, tandem duplicate 2)
- htt (huntingtin)
- id1 (inhibitor of DNA binding 1, HLH protein)
- ifng1r (interferon gamma related)
- lhx9 (LIM homeobox 9)
- LOC100149700
- mapk14a (mitogen-activated protein kinase 14a)
- msi2b (musashi RNA-binding protein 2b)
- mych (myelocytomatosis oncogene homolog)
- nipblb (NIPBL cohesin loading factor b)
- nrp2b (neuropilin 2b)
- nrxn2a (neurexin 2a)
- ocrl (OCRL inositol polyphosphate-5-phosphatase)
- pbx4 (pre-B-cell leukemia transcription factor 4)
- pip5k1aa (phosphatidylinositol-4-phosphate 5-kinase, type I, alpha, a)
- plrg1 (pleiotropic regulator 1)
- pnrc2 (proline-rich nuclear receptor coactivator 2)
- pou4f2 (POU class 4 homeobox 2)
- pou5f3 (POU domain, class 5, transcription factor 3)
- pth4 (parathyroid hormone 4)
- rac1a (Rac family small GTPase 1a)
- rnpc3 (RNA-binding region (RNP1, RRM) containing 3)
- slc43a1a (solute carrier family 43 member 1a)
- slit1a (slit homolog 1a (Drosophila))
- smad3b (SMAD family member 3b)
- snai1a (snail family zinc finger 1a)
- snu13b (SNU13 homolog, small nuclear ribonucleoprotein b (U4/U6.U5))
- snw1 (SNW domain containing 1)
- sox11b (SRY-box transcription factor 11b)
- sox19a (SRY-box transcription factor 19a)
- sox3 (SRY-box transcription factor 3)
- sox4a (SRY-box transcription factor 4a)
- sox4b (SRY-box transcription factor 4b)
- sp5l (Sp5 transcription factor-like)
- stm (starmaker)
- szl (sizzled)
- tbx16 (T-box transcription factor 16)
- tdgf1 (teratocarcinoma-derived growth factor 1)
- trappc11 (trafficking protein particle complex subunit 11)
- twsg1a (twisted gastrulation BMP signaling modulator 1a)
- vgll4l (vestigial like 4 like)
- vox (ventral homeobox)
- vrtn (vertebrae development associated)
- zic3 (zic family member 3 heterotaxy 1 (odd-paired homolog, Drosophila))

Set: positive regulation of cell differentiation (GO:0045597)
